Organism: Homo sapiens
Source: Gene Ontology annotations
Aspect: biological process
Evidence codes: IEA electronic annotation; ISS sequence or structural similarity

Genes annotated directly (1):
- CDH17 (cadherin 17): involved in, IEA

Genes annotated directly: involved in, ISS; IEA (9):
- ADAM10 (ADAM metallopeptidase domain 10)
- DLL1 (delta like canonical Notch ligand 1)
- DOCK10 (dedicator of cytokinesis 10)
- DOCK11 (dedicator of cytokinesis 11)
- LFNG (LFNG O-fucosylpeptide 3-beta-N-acetylglucosaminyltransferase)
- MFNG (MFNG O-fucosylpeptide 3-beta-N-acetylglucosaminyltransferase)
- NOTCH2 (notch receptor 2)
- PTK2B (protein tyrosine kinase 2 beta)
- TAOK3 (TAO kinase 3)

GO term: marginal zone B cell differentiation
The process in which a B cell in the spleen acquires the specialized features of a marginal zone B cell. Marginal zone B cells are localized in a distinct anatomical region of the spleen that represents the major antigen-filtering and scavenging area (by specialized macrophages resident there). It appears that they are preselected to express a BCR repertoire similar to B-1 B cells, biased toward bacterial cell wall constituents and senescent self-components (such as oxidized LDL).
Identifier: GO:0002315
Synonyms: marginal zone B lymphocyte differentiation; marginal zone B-cell differentiation; marginal zone B-lymphocyte differentiation
Parent terms: is a mature B cell differentiation involved in immune response
